Organism: Homo sapiens
Source: Harmonizome dataset GeneRIF Biological Term Annotations
Set type: biological term
Association: gene-biological term associations from literature-supported statements describing functions of genes
Measurement: association by literature curation

Genes (150):
- ABCB1 (ATP binding cassette subfamily B member 1)
- ABCG2 (ATP binding cassette subfamily G member 2 (JR blood group))
- ADRB2 (adrenoceptor beta 2)
- AHR (aryl hydrocarbon receptor)
- AHSA1 (activator of HSP90 ATPase activity 1)
- AKR1B1 (aldo-keto reductase family 1 member B)
- AKT1 (AKT serine/threonine kinase 1)
- ALOX5 (arachidonate 5-lipoxygenase)
- APEX1 (apurinic/apyrimidinic endodeoxyribonuclease 1)
- APP (amyloid beta precursor protein)
- APTX (aprataxin)
- AURKB (aurora kinase B)
- BAX (BCL2 associated X, apoptosis regulator)
- BCL2 (BCL2 apoptosis regulator)
- BRCA2 (BRCA2 DNA repair associated)
- CAPN3 (calpain 3)
- CASP8 (caspase 8)
- CASP8AP2 (caspase 8 associated protein 2)
- CBS (cystathionine beta-synthase)
- CCL11 (C-C motif chemokine ligand 11)
- CDC25C (cell division cycle 25C)
- CDC27 (cell division cycle 27)
- CDKN1A (cyclin dependent kinase inhibitor 1A)
- CELF1 (CUGBP Elav-like family member 1)
- CHRM2 (cholinergic receptor muscarinic 2)
- CMA1 (chymase 1)
- CRH (corticotropin releasing hormone)
- CRNKL1 (crooked neck pre-mRNA splicing factor 1)
- CRYAB (crystallin alpha B)
- CTSG (cathepsin G)
- CTSS (cathepsin S)
- CXCR4 (C-X-C motif chemokine receptor 4)
- CYP1A1 (cytochrome P450 family 1 subfamily A member 1)
- CYP3A4 (cytochrome P450 family 3 subfamily A member 4)
- CYP7A1 (cytochrome P450 family 7 subfamily A member 1)
- DAZL (deleted in azoospermia like)
- DNAJC1 (DnaJ heat shock protein family (Hsp40) member C1)
- DPP9 (dipeptidyl peptidase 9)
- EIF4G2 (eukaryotic translation initiation factor 4 gamma 2)
- ESPL1 (extra spindle pole bodies like 1, separase)
- ESR1 (estrogen receptor 1)
- ESR2 (estrogen receptor 2)
- F2 (coagulation factor II, thrombin)
- FCGR2B (Fc gamma receptor IIb)
- FLG (filaggrin)
- FLT3 (fms related receptor tyrosine kinase 3)
- GABPA (GA binding protein transcription factor subunit alpha)
- GHRL (ghrelin and obestatin prepropeptide)
- GLRX2 (glutaredoxin 2)
- GTF3C1 (general transcription factor IIIC subunit 1)
- HBFQTL2 (hereditary persistence of fetal hemoglobin, heterocellular)
- HOXA10 (homeobox A10)
- HSP90AA1 (heat shock protein 90 alpha family class A member 1)
- IFNB1 (interferon beta 1)
- IL10 (interleukin 10)
- IQCB1 (IQ motif containing B1)
- ITIH4 (inter-alpha-trypsin inhibitor heavy chain 4)
- KCNC1 (potassium voltage-gated channel subfamily C member 1)
- KCNC2 (potassium voltage-gated channel subfamily C member 2)
- KCNC4 (potassium voltage-gated channel subfamily C member 4)
- KDM1A (lysine demethylase 1A)
- KLK6 (kallikrein related peptidase 6)
- LPL (lipoprotein lipase)
- LRPAP1 (LDL receptor related protein associated protein 1)
- LTB4R2 (leukotriene B4 receptor 2)
- MAPT (microtubule associated protein tau)
- MC1R (melanocortin 1 receptor)
- MCM2 (minichromosome maintenance complex component 2)
- MCM3 (minichromosome maintenance complex component 3)
- MCTS1 (MCTS1 re-initiation and release factor)
- MMP1 (matrix metallopeptidase 1)
- MMP13 (matrix metallopeptidase 13)
- MMP2 (matrix metallopeptidase 2)
- MUC1 (mucin 1, cell surface associated)
- MUC5AC (mucin 5AC, oligomeric mucus/gel-forming)
- MUTYH (mutY DNA glycosylase)
- NEWENTRY
- NFKB1 (nuclear factor kappa B subunit 1)
- NPHS1 (NPHS1 adhesion molecule, nephrin)
- NRF1 (nuclear respiratory factor 1)
- NTHL1 (nth like DNA glycosylase 1)
- NUCLEOLIN (nucleolin multifunctional protein)
- OGG1 (8-oxoguanine DNA glycosylase)
- PARN (poly(A)-specific ribonuclease)
- PARP1 (poly(ADP-ribose) polymerase 1)
- PCNA (proliferating cell nuclear antigen)
- PDHX (pyruvate dehydrogenase complex component X)
- PDK1 (pyruvate dehydrogenase kinase 1)
- PGR (progesterone receptor)
- PLA2G2A (phospholipase A2 group IIA)
- PLAU (plasminogen activator, urokinase)
- PLAUR (plasminogen activator, urokinase receptor)
- POLB (DNA polymerase beta)
- POLD2 (DNA polymerase delta 2, accessory subunit)
- POLL (DNA polymerase lambda)
- POU5F1 (POU class 5 homeobox 1)
- PRNP (prion protein (Kanno blood group))
- PROM1 (prominin 1)
- PTGES (prostaglandin E synthase)
- PTGS2 (prostaglandin-endoperoxide synthase 2)
- PTMA (prothymosin alpha)
- PTTG1 (PTTG1 regulator of sister chromatid separation, securin)
- RAD51 (RAD51 recombinase)
- RAD52 (RAD52 DNA repair protein)
- RAE1 (ribonucleic acid export 1)
- RBM39 (RNA binding motif protein 39)
- RECQL (RecQ like helicase)
- RGS14 (regulator of G protein signaling 14)
- RHO (rhodopsin)
- RNASE7 (ribonuclease A family member 7)
- RPS6KA3 (ribosomal protein S6 kinase A3)
- RPSA (ribosomal protein SA)
- SAR1A (secretion associated Ras related GTPase 1A)
- SEPSECS (Sep (O-phosphoserine) tRNA:Sec (selenocysteine) tRNA synthase)
- SERPINB4 (serpin family B member 4)
- SERPINE1 (serpin family E member 1)
- SF3B1 (splicing factor 3b subunit 1)
- SLC25A1 (solute carrier family 25 member 1)
- SLC2A2 (solute carrier family 2 member 2)
- SLC5A1 (solute carrier family 5 member 1)
- SLC6A2 (solute carrier family 6 member 2)
- SMC3 (structural maintenance of chromosomes 3)
- SMG6 (SMG6 nonsense mediated mRNA decay factor)
- SNCA (synuclein alpha)
- SP1 (Sp1 transcription factor)
- SPAST (spastin)
- SPP1 (secreted phosphoprotein 1)
- SRSF3 (serine and arginine rich splicing factor 3)
- STAT6 (signal transducer and activator of transcription 6)
- SULT1E1 (sulfotransferase family 1E member 1)
- TAC1 (tachykinin precursor 1)
- TERT (telomerase reverse transcriptase)
- TFAP2A (transcription factor AP-2 alpha)
- TGFB1 (transforming growth factor beta 1)
- TIMP1 (TIMP metallopeptidase inhibitor 1)
- TLR2 (toll like receptor 2)
- TLR4 (toll like receptor 4)
- TLR5 (toll like receptor 5)
- TOP1 (DNA topoisomerase I)
- TP53 (tumor protein p53)
- TRAF1 (TNF receptor associated factor 1)
- TTR (transthyretin)
- TXNRD1 (thioredoxin reductase 1)
- TXNRD2 (thioredoxin reductase 2)
- U2AF1 (U2 small nuclear RNA auxiliary factor 1)
- UNG (uracil DNA glycosylase)
- USF1 (upstream transcription factor 1)
- VCP (valosin containing protein)
- WRN (WRN RecQ like helicase)
- ZNF224 (zinc finger protein 224)

Gene set: extracts
